Organism: Gallus gallus
Source: Gene Ontology annotations
Aspect: biological process
Evidence codes: IBA biological aspect of ancestor; IEA electronic annotation

Genes annotated directly (2):
- MAGT1 (magnesium transporter 1): involved in, IBA
- TUSC3 (tumor suppressor candidate 3): involved in, IBA

Genes annotated directly: involved in, IEA (15):
NIPAL2, LOC769755, CNNM2, A0A8V0XG22, NIPAL1, NIPAL4, ZDHHC13, NIPAL3, NIPA1, SLC11A1, NIPA2, A0A8V0YTP2, SLC41A1, CNNM4, A0A8V0YTN5

Further genes annotated to more specific terms (3):
- MRS2 (MRS2, magnesium transporter)
- SLC41A3 (solute carrier family 41 member 3)
- TMEM94 (transmembrane protein 94)

GO term: magnesium ion transmembrane transport
The directed movement of magnesium ion across a membrane.
Identifier: GO:1903830
Parent terms: is a magnesium ion transport; is a monoatomic cation transmembrane transport
Child terms with annotated genes: mitochondrial magnesium ion transmembrane transport (2); magnesium ion transport from cytosol to endoplasmic reticulum (1)
